Cronkhite-Canada syndrome
Homo sapiens, Alliance of Genome Resources disease annotations

A stomach disease characterized by gastrointestinal hamartomatous polyposis, alopecia, onychodystrophy, skin hyperpigmentation, and diarrhea.

Identifier: DOID:6225
Synonyms: gastric Cronkhite Canada polyposis; Gastrointestinal Polyposis; Intestinal Polyposis; polyposis, skin pigmentation, alopecia, and fingernail changes
Parent terms: is a intestinal disease; is a stomach disease
Child terms with annotated genes: familial adenomatous polyposis (16); juvenile polyposis syndrome (14); Peutz-Jeghers syndrome (1)
Evidence codes: IDA direct assay

Associated genes (1):
- ANK3 (ankyrin 3): implicated, IDA PMID:35447336

Further genes annotated to more specific terms (30):
CSNK1D, NTHL1, HIVEP1, RNF43, HIVEP2, CSNK1E, MIR155, SMAD1, BMP4, STK11, ACVR2A, APC, APC2, SMAD4, CSNK1A1L, BMP2, BMPR1B, CSNK1A1, SMAD9, MUTYH, PLCG1, BMPR1A, HIVEP3, AXIN2, TPTEP2-CSNK1E,
MSH3, SMAD5, IHH, ACVR2B, DUSP10
